# TFAP2C (transcription factor AP-2 gamma)

Organism: Homo sapiens
Source: ChEA3 tissue library, hematopoietic
Content: genes co-expressed with the factor in samples of this tissue

Co-expressed genes (300):
CELF4, LMO3, GABBR2, MTHFD2P1, EMX2, PPM1N, CTD-2062F14.2, ZNF688, HMGN1P14, SLC25A48, CHST5, SDC3, RPS3AP46, GCM1, RP11-93O17.2, BCDIN3D, NOVA1, MSX1, FGF8, GRIA4, GPR85, AC091493.1, CELF5, RP1-202I21.3, AC007274.5,
RP11-564H18.1, AC010154.2, RP11-75A5.1, CYP3A137P, RP11-475F14.1, FXYD6P3, RP11-627K11.5, RP11-529J17.5, RP11-17E15.1, AC087651.1, AC005042.1, AC006499.9, AC007322.5, AC008622.1, AC008641.1, AC011380.1, AC012363.1, AC016734.1, AC018902.1, AC022210.1, AC026449.1, AC055866.1, AC069499.1, AC073130.2, AC091304.1,
AC098784.1, AC104581.1, AC105009.1, AC126407.1, AL049872.1, AL138751.1, AL158839.1, AL356135.1, AP001888.1, CR759815.1, CR847794.1, CT476828.15, CT476828.7, CT476828.8, CTD-2031P19.4, GU182354.5, GU182358.3, HCG19P, IGHD1-1, IGHD1-14, IGHD1-20, IGHD1-26, IGHD1-7, IGHD1OR15-1A, IGHD1OR15-1B,
IGHD2-21, IGHD4-11, IGHD4-17, IGHD4-23, IGHD4-4, IGHD4OR15-4A, IGHD4OR15-4B, IGHD5-12, IGHD5-18, IGHD5-24, IGHD5-5, IGHD5OR15-5A, IGHD5OR15-5B, IGHD6-13, IGHD6-19, IGHD6-25, IGHD6-6, IGHD7-27, IGHV1OR16-2, IGHVIII-22-2, KRT18P53, NMTRS-TGA3-1, RP1-66C13.2, RP11-145M9.2, RP11-157B13.10,
RP11-23E10.5, RP11-324E6.8, RP11-395E19.5, RP11-432M8.4, RP11-435I10.6, RP11-467N20.8, RP11-552E4.4, RP6-166C19.17, RP6-166C19.18, RP6-166C19.20, RP6-166C19.23, RPL41P5, TRBD1, TRDD1, TRDD2, TRDD3, TSPY16P, USP9YP22, USP9YP24, WI2-1043J20.1, GS1-388B5.8, IGHVII-62-1, TSPY21P, CH17-184J24.5, RP11-483E23.12,
RP11-536P16.11, AC063956.1, AC063956.2, AC087499.8, CTD-2057D4.2, RP11-507A3.1, CT47A6, RP13-177J6.1, RP13-177J6.2, TRAPPC2P9, RP11-105L10.1, ELOCP13, CTD-2579N5.4, RP1-37N7.7, RP11-42I10.3, TSPY18P, TSPY19P, RP11-485B17.12, RP5-1193P9.2, KRTAP9-11P, RP11-492L8.1, DUX4L12, AC006335.10, GU182354.3, CH17-223I5.7,
KRTAP5-14P, RP4-608O15.3, RP11-790L1.3, AL135842.1, RP11-1236K1.11, AP000351.4, CTB-147N14.7, PRAMEF28P, RP11-373F14.2, KSR1P1, RPS27AP14, REXO1L4P, RP11-568A7.1, CTD-2194M22.1, RP6-166C19.12, RP6-166C19.13, RP6-166C19.15, RP6-166C19.16, RP6-166C19.19, RP6-166C19.21, RP5-1014O16.9, RP11-932O9.3, AC137527.2, RP11-153F5.2, SLC25A1P2,
RP11-160K17.1, RP11-468N14.3, RP1-232L24.5, PLA2G12AP2, GU182353.5, RP11-167H9.1, RP1-138A5.2, GU182355.5, ELOCP5, AC009947.2, RP11-657G5.2, GU182352.6, ELOCP4, RP5-901A4.5, RP11-1437A8.7, RP11-23E10.7, RP11-726G23.8, RP1-209B9.2, RP11-700E23.3, USP9YP8, AC004386.3, RP11-144A16.4, RP11-521D12.4, RP11-450H5.4, KLLN,
ELOCP17, RP1-107N3.2, AGPAT5P1, AC007557.5, TRIM60P10Y, WBP1LP5, CTC-457E21.7, EFR3B, RP11-14J16.1, RBM22P7, OR9G2P, RP11-468N14.8, AC007274.2, AC009518.3, RP11-121C1.1, RP3-393B19.1, RP11-148O7.2, MTCO3P46, RP13-359K18.1, AC006445.1, RP11-37O16.8, HSPE1P24, ELOCP10, ELOCP34, CRPP1,
MRPS17P3, RP11-484M3.5, IGHVIII-25-1, TAAR7P, RCC2P2, AC009121.1, HLA-DQB3, HMGN1P34, PDGFA, RP5-1021I20.7, MTND1P1, RP11-510N19.3, CTD-2331H12.9, RP4-667H12.4, MTND5P22, DEFB117, MEF2AP1, HLA-N, IGHD2OR15-2A, IGHD2OR15-2B, ELOCP11, ELOCP16, RP11-80N2.2, RP11-366N18.2, GBP1P1,
GS1-388B5.6, TSPY24P, AL133475.1, IGKV3-34, CH17-184J24.3, CH17-184J24.4, CH17-220P3.1, CH17-220P3.2, CH17-220P3.3, RP11-380I20.2, REXO1L9P, RP11-295P22.3, RP13-34L8.8, UBTFL9, GAPDHP53, ARL5AP1, RP11-468N14.7, RP11-1437A8.2, RP11-575N15.1, AC073465.2, RP11-163O19.3, OR5AQ1P, CACNA1A, RP11-147B8.3, MTND4LP3,
REXO1L5P, RP1-302D9.5, RP11-232A1.2, RP11-370P15.1, RP4-655L22.5, KRTAP20-1, RP11-317O24.3, FGFR3P1, RP3-380C13.2, AC010655.1, RP4-562D20.2, AC053503.2, RP11-114H7.3, LCE3B, RP11-111N20.4, OR7A18P, RBMY2XP, CTA-21C21.1, NDUFA5P7, RP11-598F17.2, CYP2C59P, TEX28P1, TEX28P2, RP1-300I2.3, RP11-1J4.1
